Stutzerimonas stutzeri A1501: curated Gene Ontology annotations
Source: UniProt-GOA
Evidence codes: EXP inferred from experiment; IDA direct assay; ISS sequence or structural similarity

plasma membrane (cellular component, GO:0005886)
- ccoP (Cbb3-type cytochrome c oxidase subunit CcoP): located in, ISS

(R)-2-hydroxyglutarate dehydrogenase activity (molecular function, GO:0051990)
- d2hgdh (D-2-hydroxyglutarate dehydrogenase): enables, EXP PMID:28827360; enables, EXP PMID:30131334

2-oxoglutarate-dependent dioxygenase activity (molecular function, GO:0016706)
- ectD (Ectoine dioxygenase): enables, IDA PMID:24714029

aspartate kinase activity (molecular function, GO:0004072)
- ask (Aspartate kinase Ask_Ect): enables, IDA PMID:21725014
- lysC (Aspartate kinase Ask_LysC): enables, IDA PMID:21725014

iron ion binding (molecular function, GO:0005506)
- ectD: enables, IDA PMID:24714029

protein homodimerization activity (molecular function, GO:0042803)
- hemF (Oxygen-dependent coproporphyrinogen-III oxidase): enables, ISS

thiosulfate dehydrogenase activity (molecular function, GO:0050338)
- tsdA (Thiosulfate dehydrogenase): enables, IDA PMID:22779704

transaldolase activity (molecular function, GO:0004801)
- tal (Transaldolase): enables, ISS

ectoine biosynthetic process (biological process, GO:0019491)
- ask: involved in, IDA PMID:21725014
